Organism: Homo sapiens
Source: Enrichr library PFOCR Pathways 2023
Set type: genes read from a pathway figure of a published paper
Resource: https://pfocr.wikipathways.org/

Genes (15):
- BCL10 (BCL10 immune signaling adaptor)
- CBL (Cbl proto-oncogene)
- CD38 (CD38 molecule)
- CD3E (CD3 epsilon subunit of T-cell receptor complex)
- CD48 (CD48 molecule)
- CDK4 (cyclin dependent kinase 4)
- CTLA4 (cytotoxic T-lymphocyte associated protein 4)
- FYN (FYN proto-oncogene, Src family tyrosine kinase)
- GRB2 (growth factor receptor bound protein 2)
- ICOS (inducible T cell costimulator)
- ITK (IL2 inducible T cell kinase)
- LAT (linker for activation of T cells)
- LCK (LCK proto-oncogene, Src family tyrosine kinase)
- NLK (nemo like kinase)
- TNF (tumor necrosis factor)

Gene list: PMC7959398 F7
Study: PMC7959398
